positive regulation of thyroid hormone generation
Gallus gallus, Gene Ontology annotations

Any process that activates or increases the frequency, rate or extent of thyroid hormone generation.

Identifier: GO:2000611
Parent terms: is a positive regulation of hormone metabolic process; is a regulation of thyroid hormone generation
Regulates: positively regulates thyroid hormone generation
Aspect: biological process
Evidence codes: IEA electronic annotation; ISS sequence or structural similarity

Genes annotated directly (2):
- SLCO1C1 (solute carrier organic anion transporter family member 1C1): involved in, IEA
- GATA3 (GATA binding protein 3): involved in, ISS; IEA
